# brc (brachymacrochaetae)

Organism: Drosophila melanogaster
Source: TransmiR v3, literature

Repressed microRNAs (3):
- dme-mir-34: PMID 27893816
- dme-mir-317: PMID 27893816
- dme-mir-277: PMID 27893816
